Organism: Homo sapiens
Source: ChEA3 tissue library, other lower GI
Content: genes co-expressed with the factor in samples of this tissue

Co-expressed genes (300):
CHST13 FGFR3 VSTM2B CELF3 CYP2W1 MUC17 PLAGL2 GATA6 SLC7A7 ISX EGF ARID3A MAMDC4 CEBPA HPN HNF4A PKLR MYO7A RP1-241P17.4 LRATD1 UPK3A SCPEP1 FOXA1 THRB RNF128
FOXP4 OSBP2 CRYBA2 MUC13 FBXO2 RP11-570P14.1 C3orf22 SNRPEP2 ST6GAL1 AGT IL22RA1 PPIAP22 NOL4L NEO1 FMO1 CTD-2287O16.1 PAX4 ERBB3 NEU1 PRKG2 P2RX1 PNMA3 MYOM3 UGT3A1 NKX1-2
TMT1B GCNT1 GNS SLC46A3 DUSP16 CILK1 INSM1 IGSF9 RAB29 SLC17A5 UGT3A2 MYBPHL RGN HNF1A HEPH CUBN UNC5CL RP3-407E4.3 SLC39A5 F2RL1 GATA5 MAF XPNPEP2 SPANXN3 PARP1P1
C2orf72 POFUT1 ALDH18A1 ACVR1B AMACR PITX2 SCGN F7 PLEKHA6 AGXT2 VIL1 SERPINA1 CHGA ATRN FN3K IGSF3 TFEC C19orf84 NHSL1 RFLNA KRT8P21 TMEM45B CAMK2N1 KRT8P11 MRPS21P1
SULT1C2 RPL31P28 PADI2 ENC1 SMLR1 RPL7P1 HIF3A BTNL3 GALC ERHP1 FGFR4 ALDH1B1 GRIK4 HADH NELL2 OR2AT4 FLRT3 SLC27A2 MAPK13 MST1 NIPAL1 EPHX2 ALDH5A1 APOB RP11-815N9.2
USH1C PARP4P1 CLDN2 BTNL8 LGALS2 CDX2 CIB2 GPR119 TMEM164 SLC18A1 CTSA CDHR5 FEV ACSS1 ERBB2 PRXL2B CAMKV GOLIM4 SLC5A12 HEPACAM2 SLCO4C1 APOA1 MELTF MYORG DOK4
NFATC2 ADGRB2 AC007325.2 SSTR3 TTYH2 ACE2 PTPRF RBBP4P5 GNPDA1 SERPINA2 CASR HEXB PAH C1QL2 ABCC2 HMX2 PPARA LRP5 ATP8A1 SELENOP STX3 RNF224 GIPC2 AC090498.1 DAB1
NEURL1 SLC2A2 SMAD7 OAT TRIM63 ANXA13 C6 RENBP GPR148 TCEA1P1 PLEKHG6 CRACD TFEB NEDD4L SLC6A20 PVR MEP1A ATP8B1 ACTL6B TJP2 CASK SCG2 SIPA1L3 IGF2BP1 PBLD
OR2AT2P ABCC6 NYNRIN ATP9A POF1B IGF2BP2 CPVL IGFALS CGN AC009014.3 PRR5L MYH14 GLS PRDM16 SUCLG2 RAB3D RP11-407N17.3 SHISA7 RP11-514P8.7 B3GNT3 MYO7B NCAM1 RP1-232L24.4 SOX9 CACNA2D2
RRAGD PTK2B ATP1B3 ARHGEF10L CDH17 MACIR NHERF1 CHP2 CHPT1 CELP UGT8 RARRES1 NEUROG3 PABPC1 FOLH1B DDC PCSK1 ZNF827 DDAH1 DENND5B SLC19A3 FRZB AGMAT ATP6V1B2 BRPF3
LTA4H TRPC7 MOB3B PLA2G12B GCG PDZD7 ABR OLFM3 NPTN REG4 ANKS4B SOAT2 SLC7A10 SYT13 PPIP5K1 CPS1 DSP CORO2A PRAG1 NLRP14 ACVR1C SLC9A3 MTMR11 ERLIN2 CAMSAP3
GUCY2C TSPAN3 RP1-249H1.3 ST14 HMX3 LL0XNC01-16G2.1 CTB-162E12.1 A1CF PDE3A AKAP1 UCN3 WIPF3 HIC2 RP1-161N10.1 GALNT1 FTCD PRSS46P SULT2A1 FOXA3 BMP5 SLC5A6 LPAR5 CNNM4 ANKS6 NOL4

Transcription factor: NEUROD1 (neuronal differentiation 1)
